circadian behavior
Gallus gallus, Gene Ontology annotations

The specific behavior of an organism that recurs with a regularity of approximately 24 hours.

Identifier: GO:0048512
Synonyms: circadian rhythm behavior
Parent terms: is a rhythmic behavior; is a circadian rhythm
Child terms with annotated genes: circadian sleep/wake cycle process (2); circadian sleep/wake cycle (3); locomotor rhythm (6)
Aspect: biological process
Evidence codes: IBA biological aspect of ancestor; IEA electronic annotation

Genes annotated directly (4):
- A0A8V0Z118: involved in, IEA
- BTBD9 (BTB domain containing 9): involved in, IBA
- NR1D2 (nuclear receptor subfamily 1 group D member 2): involved in, IEA
- USP2 (ubiquitin specific peptidase 2): involved in, IEA

Further genes annotated to more specific terms (7):
- ID2 (inhibitor of DNA binding 2, HLH protein)
- PLN (phospholamban)
- NCOA2 (nuclear receptor coactivator 2)
- MC3R (melanocortin 3 receptor)
- KCND2 (potassium voltage-gated channel subfamily D member 2)
- HCRTR2 (hypocretin receptor 2)
- BLOC1S6 (biogenesis of lysosomal organelles complex 1 subunit 6)
